# Defective CYP11A1 causes Adrenal insufficiency, congenital, with 46,XY sex reversal (AICSR)

Organism: Homo sapiens
Source: Harmonizome dataset Reactome Pathways
Set type: pathway
Association: protein-pathway associations from curated pathways
Measurement: association by literature curation

Genes (78):
- ACSS1 (acyl-CoA synthetase short chain family member 1)
- ACSS2 (acyl-CoA synthetase short chain family member 2)
- ADH1A (alcohol dehydrogenase 1A (class I), alpha polypeptide)
- ADH1B (alcohol dehydrogenase 1B (class I), beta polypeptide)
- ADH1C (alcohol dehydrogenase 1C (class I), gamma polypeptide)
- ADH4 (alcohol dehydrogenase 4 (class II), pi polypeptide)
- ADH6 (alcohol dehydrogenase 6 (class V))
- ADH7 (alcohol dehydrogenase 7 (class IV), mu or sigma polypeptide)
- ALDH1A1 (aldehyde dehydrogenase 1 family member A1)
- ALDH2 (aldehyde dehydrogenase 2 family member)
- CYP11A1 (cytochrome P450 family 11 subfamily A member 1)
- CYP11B1 (cytochrome P450 family 11 subfamily B member 1)
- CYP11B2 (cytochrome P450 family 11 subfamily B member 2)
- CYP17A1 (cytochrome P450 family 17 subfamily A member 1)
- CYP19A1 (cytochrome P450 family 19 subfamily A member 1)
- CYP1A1 (cytochrome P450 family 1 subfamily A member 1)
- CYP1A2 (cytochrome P450 family 1 subfamily A member 2)
- CYP1B1 (cytochrome P450 family 1 subfamily B member 1)
- CYP21A2 (cytochrome P450 family 21 subfamily A member 2)
- CYP24A1 (cytochrome P450 family 24 subfamily A member 1)
- CYP26A1 (cytochrome P450 family 26 subfamily A member 1)
- CYP26B1 (cytochrome P450 family 26 subfamily B member 1)
- CYP26C1 (cytochrome P450 family 26 subfamily C member 1)
- CYP27A1 (cytochrome P450 family 27 subfamily A member 1)
- CYP27B1 (cytochrome P450 family 27 subfamily B member 1)
- CYP2A13 (cytochrome P450 family 2 subfamily A member 13)
- CYP2A6 (cytochrome P450 family 2 subfamily A member 6)
- CYP2A7 (cytochrome P450 family 2 subfamily A member 7)
- CYP2B6 (cytochrome P450 family 2 subfamily B member 6)
- CYP2C18 (cytochrome P450 family 2 subfamily C member 18)
- CYP2C19 (cytochrome P450 family 2 subfamily C member 19)
- CYP2C8 (cytochrome P450 family 2 subfamily C member 8)
- CYP2C9 (cytochrome P450 family 2 subfamily C member 9)
- CYP2D6 (cytochrome P450 family 2 subfamily D member 6 (gene/pseudogene))
- CYP2E1 (cytochrome P450 family 2 subfamily E member 1)
- CYP2F1 (cytochrome P450 family 2 subfamily F member 1)
- CYP2J2 (cytochrome P450 family 2 subfamily J member 2)
- CYP2R1 (cytochrome P450 family 2 subfamily R member 1)
- CYP2S1 (cytochrome P450 family 2 subfamily S member 1)
- CYP2U1 (cytochrome P450 family 2 subfamily U member 1)
- CYP2W1 (cytochrome P450 family 2 subfamily W member 1)
- CYP39A1 (cytochrome P450 family 39 subfamily A member 1)
- CYP3A4 (cytochrome P450 family 3 subfamily A member 4)
- CYP3A43 (cytochrome P450 family 3 subfamily A member 43)
- CYP3A5 (cytochrome P450 family 3 subfamily A member 5)
- CYP3A7 (cytochrome P450 family 3 subfamily A member 7)
- CYP46A1 (cytochrome P450 family 46 subfamily A member 1)
- CYP4A11 (cytochrome P450 family 4 subfamily A member 11)
- CYP4A22 (cytochrome P450 family 4 subfamily A member 22)
- CYP4B1 (cytochrome P450 family 4 subfamily B member 1)
- CYP4F11 (cytochrome P450 family 4 subfamily F member 11)
- CYP4F12 (cytochrome P450 family 4 subfamily F member 12)
- CYP4F2 (cytochrome P450 family 4 subfamily F member 2)
- CYP4F22 (cytochrome P450 family 4 subfamily F member 22)
- CYP4F3 (cytochrome P450 family 4 subfamily F member 3)
- CYP4F8 (cytochrome P450 family 4 subfamily F member 8)
- CYP51A1 (cytochrome P450 family 51 subfamily A member 1)
- CYP7A1 (cytochrome P450 family 7 subfamily A member 1)
- CYP7B1 (cytochrome P450 family 7 subfamily B member 1)
- CYP8B1 (cytochrome P450 family 8 subfamily B member 1)
- FDX1 (ferredoxin 1)
- FDX2 (ferredoxin 2)
- FDXR (ferredoxin reductase)
- FMO1 (flavin containing dimethylaniline monoxygenase 1)
- FMO2 (flavin containing dimethylaniline monoxygenase 2)
- FMO3 (flavin containing dimethylaniline monoxygenase 3)
- MAOA (monoamine oxidase A)
- MAOB (monoamine oxidase B)
- NCOA1 (nuclear receptor coactivator 1)
- NCOA2 (nuclear receptor coactivator 2)
- NR1H4 (nuclear receptor subfamily 1 group H member 4)
- PAOX (polyamine oxidase)
- POMC (proopiomelanocortin)
- PTGIS (prostaglandin I2 synthase)
- PTGS1 (prostaglandin-endoperoxide synthase 1)
- RXRA (retinoid X receptor alpha)
- SMOX (spermine oxidase)
- TBXAS1 (thromboxane A synthase 1)

Link: http://www.reactome.org/PathwayBrowser/#/R-HSA-5579026
